Organism: Sus scrofa
Source: Gene Ontology annotations
Aspect: biological process
Evidence codes: IEA electronic annotation

Genes annotated directly: involved in, IEA (5):
CHCHD10, TIMM50, STARD7, MFN2, PLSCR3

Further genes annotated to more specific terms (29):
- APOO (apolipoprotein O)
- APOOL (apolipoprotein O like)
- BCS1L (BCS1 homolog, ubiquinol-cytochrome c reductase complex chaperone)
- CHCHD3 (coiled-coil-helix-coiled-coil-helix domain containing 3)
- CHCHD6 (coiled-coil-helix-coiled-coil-helix domain containing 6)
- COX18 (cytochrome c oxidase assembly factor COX18)
- DNAJC11 (DnaJ heat shock protein family (Hsp40) member C11)
- GHITM (growth hormone inducible transmembrane protein)
- IMMT
- LETM1 (leucine zipper and EF-hand containing transmembrane protein 1)
- LOC102159422
- MAIP1 (matrix AAA peptidase interacting protein 1)
- MICOS13 (mitochondrial contact site and cristae organizing system subunit 13)
- MIMS1
- MTCH1 (mitochondrial carrier 1)
- MTX1 (metaxin 1)
- MTX3 (metaxin 3)
- NME3 (NME/NM23 nucleoside diphosphate kinase 3)
- OXA1L
- ROMO1 (reactive oxygen species modulator 1)
- TIMM10B
- TIMM13
- TIMM22
- TIMM29
- TIMM8A
- TIMM9
- TMEM126A (transmembrane protein 126A)
- TOMM70
- UQCC3 (ubiquinol-cytochrome c reductase complex assembly factor 3)

GO term: mitochondrial membrane organization
A process that is carried out at the cellular level which results in the assembly, arrangement of constituent parts, or disassembly of a mitochondrial membrane, either of the lipid bilayer surrounding a mitochondrion.
Identifier: GO:0007006
Synonyms: mitochondrial membrane organisation
Parent terms: is a mitochondrion organization; is a membrane organization
Child terms with annotated genes: inner mitochondrial membrane organization (26); outer mitochondrial membrane organization (5); protein insertion into mitochondrial membrane (9)
